Organism: Homo sapiens
Source: Harmonizome dataset KEA Substrates of Kinases
Set type: kinase
Association: substrate-kinase associations from low-throughput or high-throughput phosphoproteomics data
Measurement: association by data aggregation

Genes (3):
PBK, MEF2C, KAT5

Set: CCNB1
cyclin B1. The protein encoded by this gene is a regulatory protein involved in mitosis. The gene product complexes with p34(cdc2) to form the maturation-promoting factor (MPF). Two alternative transcripts have been found, a constitutively expressed transcript and a cell cycle-regulated transcript, that is expressed predominantly during G2/M phase. The different transcripts result from the use of alternate transcription initiation sites. [provided by RefSeq, Jul 2008] (NCBI Entrez Gene Database, 891)
Link: http://www.ncbi.nlm.nih.gov/gene/891
